Organism: Homo sapiens
Source: Harmonizome dataset GeneSigDB Published Gene Signatures
Set type: PubMedID
Association: gene-PubMedID associations by PubMedID of publication reporting gene signature
Measurement: association by data aggregation

Genes (35):
- AHCY (adenosylhomocysteinase)
- AURKB (aurora kinase B)
- CCNB2 (cyclin B2)
- CDCA5 (cell division cycle associated 5)
- CDCA7 (cell division cycle associated 7)
- CUL2 (cullin 2)
- DNTT (DNA nucleotidylexotransferase)
- ECT2 (epithelial cell transforming 2)
- EED (embryonic ectoderm development)
- GMNN (geminin DNA replication inhibitor)
- H2AZ1 (H2A.Z variant histone 1)
- HAT1 (histone acetyltransferase 1)
- KPNA2 (karyopherin subunit alpha 2)
- MAD2L1 (mitotic arrest deficient 2 like 1)
- MCM2 (minichromosome maintenance complex component 2)
- MCM3 (minichromosome maintenance complex component 3)
- MCM4 (minichromosome maintenance complex component 4)
- MKI67 (marker of proliferation Ki-67)
- NAP1L1 (nucleosome assembly protein 1 like 1)
- NEK2 (NIMA related kinase 2)
- NUSAP1 (nucleolar and spindle associated protein 1)
- PCNA (proliferating cell nuclear antigen)
- POLE2 (DNA polymerase epsilon 2, accessory subunit)
- PPP1CC (protein phosphatase 1 catalytic subunit gamma)
- PRC1 (protein regulator of cytokinesis 1)
- PRIM1 (DNA primase subunit 1)
- RBL1 (RB transcriptional corepressor like 1)
- RPA3 (replication protein A3)
- RRM1 (ribonucleotide reductase catalytic subunit M1)
- SETDB1 (SET domain bifurcated histone lysine methyltransferase 1)
- TACC3 (transforming acidic coiled-coil containing protein 3)
- TFDP1 (transcription factor Dp-1)
- TOP2A (DNA topoisomerase II alpha)
- TOPBP1 (DNA topoisomerase II binding protein 1)
- XPO1 (exportin 1)

Set: 16293602-Table1
Study: PMID:16293602
Link: http://genesigdb.org/genesigdb/signaturedetail.jsp?signatureId=16293602-Table1
